mesothoracic tarsal segment 2
Drosophila melanogaster, Alliance of Genome Resources curated wild-type expression

Second tarsal segment of the mesothoracic leg. Proximally it articulates with the metatarsus, and distally with the third tarsal segment.

Identifier: FBbt:00004693
Synonyms: T2 tarsal segment 2
Parent terms: is a tarsal segment 2; is a mesothoracic tarsal segment

Genes expressed here (1):
- Ir56d (Ionotropic receptor 56d): (adult stage, in situ reporter) PMID:25123314
